Gene set: roberts syndrome
Species: Homo sapiens
Database: Harmonizome dataset DISEASES Text-mining Gene-Disease Association Evidence Scores
Description: OMIM mapping confirmed by DO. [SN]. (Human Disease Ontology, DOID_5325)
Set type: disease
Association: gene-disease associations from automated text-mining of biomedical literature
Measurement: association by text-mining

Genes (22):
- ESCO1 (establishment of sister chromatid cohesion N-acetyltransferase 1)
- ESCO2 (establishment of sister chromatid cohesion N-acetyltransferase 2)
- CDCA5 (cell division cycle associated 5)
- SMC3 (structural maintenance of chromosomes 3)
- ABT1 (activator of basal transcription 1)
- ZW10 (zw10 kinetochore protein)
- NIPBL (NIPBL cohesin loading factor)
- ZWINT (ZW10 interacting kinetochore protein)
- ZNF143 (zinc finger protein 143)
- RAD21 (RAD21 cohesin complex component)
- INCENP (inner centromere protein)
- DDX11 (DEAD/H-box helicase 11)
- DDX11L8 (DEAD/H-box helicase 11 like 8 (pseudogene))
- SMC1A (structural maintenance of chromosomes 1A)
- SGO1 (shugoshin 1)
- MKKS (MKKS centrosomal shuttling protein)
- BRIP1 (BRCA1 interacting DNA helicase 1)
- SERPINA6 (serpin family A member 6)
- EIF4EBP1 (eukaryotic translation initiation factor 4E binding protein 1)
- MNX1 (motor neuron and pancreas homeobox 1)
- ERCC2 (ERCC excision repair 2, TFIIH core complex helicase subunit)
- RUNX1 (RUNX family transcription factor 1)
